double-strand break repair
Saccharomyces cerevisiae S288C, Gene Ontology annotations

The repair of double-strand breaks in DNA via homologous and nonhomologous mechanisms to reform a continuous DNA helix.

Identifier: GO:0006302
Parent terms: is a DNA repair
Child terms with annotated genes: double-strand break repair via homologous recombination (125); DNA double-strand break processing (11); double-strand break repair via nonhomologous end joining (35); double-strand break repair via single-strand annealing (7); mitochondrial double-strand break repair (4); double-strand break repair involved in meiotic recombination (3)
Aspect: biological process
Evidence codes: IBA biological aspect of ancestor; IDA direct assay; IEA electronic annotation; IGI genetic interaction; IMP mutant phenotype; NAS non-traceable author statement

Genes annotated directly (40):
- PDS5 (sister chromatid cohesion factor PDS5): involved in, IMP PMID:11448778; IMP PMID:19736318
- POL2 (DNA polymerase epsilon catalytic subunit): involved in, IMP PMID:10025407
- MMS4 (Mms4p): involved in, IBA
- NUP133 (Nup133p): involved in, IGI with RAD27 PMID:15725626; IMP PMID:16418532; IMP PMID:17538013
- REC8 (Rec8p): involved in, IBA
- PRI2 (DNA primase subunit PRI2): involved in, IMP PMID:10025407
- FUM1 (fumarase FUM1): involved in, IDA PMID:20231875
- MMS22 (Mms22p): involved in, IMP PMID:20174551
- POL1 (DNA-directed DNA polymerase alpha catalytic subunit POL1): involved in, IMP PMID:10025407
- NUP84 (Nup84p): involved in, IGI with RAD27 PMID:15725626; IMP PMID:16418532; IMP PMID:17538013
- XRS2 (Xrs2p): involved in, NAS PMID:15716496
- SCC2 (cohesin-loading factor complex subunit SCC2): involved in, IMP PMID:11448778; IMP PMID:15610741; IMP PMID:15610742
- NHP10 (Nhp10p): involved in, IGI with RAD59 PMID:15607974; IMP PMID:17762868
- RAD9 (chromatin-binding protein RAD9): involved in, IMP PMID:26490958
- SMC1 (cohesin subunit SMC1): involved in, IMP PMID:11448778; IMP PMID:15280507
- ARP8 (Arp8p): involved in, IMP PMID:23644470; IBA
- NUP145 (nucleocytoplasmic transporter NUP145): involved in, IMP PMID:16418532
- TEL1 (DNA-binding protein kinase TEL1): involved in, IGI with EXO1 PMID:17347674; IMP PMID:17347674; IBA
- ECO1 (Eco1p): involved in, IMP PMID:11448778
- TPP1 (polynucleotide 3'-phosphatase): involved in, IGI with APN2 PMID:11585902; IGI with APN1 PMID:11585902; IMP PMID:11585902
- SNF2 (SWI/SNF catalytic subunit SNF2): involved in, IMP PMID:16024655; IEA
- MCD1 (kleisin alpha): involved in, IMP PMID:11448778; IMP PMID:23178808
- RAD51 (recombinase RAD51): involved in, IMP PMID:7026973
- MRE11 (MRX complex nuclease subunit): involved in, NAS PMID:15716496; IMP PMID:22002605; IEA
- NUP120 (Nup120p): involved in, IGI with RAD27 PMID:15725626; IMP PMID:16418532; IMP PMID:17538013
- HAT1 (histone acetyltransferase catalytic subunit HAT1): involved in, IDA PMID:16612003
- RAD50 (MRX complex DNA-binding subunit): involved in, NAS PMID:15716496; IMP PMID:26896444; IDA PMID:28134932; IEA; 1 more
- RAD17 (Rad17p): involved in, IMP PMID:17624540; IEA
- RAD57 (putative DNA-dependent ATPase RAD57): involved in, IMP PMID:24339919; IEA
- NUP60 (FG-nucleoporin NUP60): involved in, IMP PMID:17538013
- SCC4 (cohesin-loading factor complex subunit SCC4): involved in, IMP PMID:15610742
- RTT107 (Rtt107p): involved in, IMP PMID:14988729; IBA
- RAD5 (DNA helicase RAD5): involved in, IGI with XRS2 PMID:16224103; IGI with MRE11 PMID:16224103; IGI with RAD50 PMID:16224103; IMP PMID:16224103
- RSC1 (RSC subunit protein RSC1): involved in, IMP PMID:16024655
- IRC19 (Irc19p): acts upstream of or within, IGI with RAD52 PMID:38995433; IMP PMID:38995433
- SFH1 (Sfh1p): involved in, IMP PMID:16024655
- STH1 (RSC chromatin remodeling complex ATPase subunit STH1): involved in, IMP PMID:16024655; IEA
- POL4 (DNA-directed DNA polymerase IV): involved in, IDA PMID:12235149
- MSC1 (double-strand break repair enhancer MSC1): involved in, IMP PMID:40604292
- RAD55 (putative DNA-dependent ATPase RAD55): involved in, IMP PMID:24339919; IEA

Genes annotated directly: involved in, IEA (5):
- DNA2 (bifunctional ATP-dependent DNA helicase/ssDNA endodeoxyribonuclease DNA2)
- MUS81 (Mus81p)
- DMC1 (recombinase DMC1)
- SMC6 (DNA repair protein SMC6)
- RAD59 (Rad59p)

Complexes and other annotated entities (2):
- MRX double-strand break repair complex: involved in, NAS PMID:15716496
- RAD55-RAD57 complex: involved in, IMP PMID:24339919

Further genes annotated to more specific terms (143):
- ADA2 (chromatin-binding transcription regulator ADA2)
- AHC1 (Ahc1p)
- ARP1 (actin-related protein 1)
- BFA1 (Bfa1p)
- BRE1 (E3 ubiquitin-protein ligase BRE1)
- BUB1 (protein kinase BUB1)
- BUB2 (Bub2p)
- BUB3 (Bub3p)
- CBF1 (Cbf1p)
- CDC28 (cyclin-dependent serine/threonine-protein kinase CDC28)
- CDC45 (DNA replication initiation factor CDC45)
- CDC7 (serine/threonine protein kinase CDC7)
- CHD1 (chromatin-remodeling ATPase CHD1)
- CSM2 (Csm2p)
- CST9 (SUMO ligase CST9)
- CTF18 (Ctf18p)
- CTF4 (chromatin-binding protein CTF4)
- CTI6 (Cti6p)
- DIN7 (exodeoxyribonuclease DIN7)
- DNL4 (DNA ligase (ATP) DNL4)
- DOA1 (Doa1p)
- DOT1 (histone methyltransferase DOT1)
- DOT6 (Dot6p)
- DPB11 (protein kinase activating protein DPB11)
- DUF1 (Duf1p)
- DUN1 (serine/threonine protein kinase DUN1)
- EAF1 (Eaf1p)
- ECM11 (Ecm11p)
- ELG1 (Elg1p)
- ESC2 (Esc2p)
- EXO1 (Rad2 family nuclease EXO1)
- FUN30 (DNA-dependent ATPase FUN30)
- FYV6 (Fyv6p)
- HST3 (NAD-dependent histone deacetylase HST3)
- HST4 (NAD-dependent histone deacetylase HST4)
- HUR1 (Hur1p)
- IRC20 (E3 ubiquitin-protein ligase IRC20)
- IRC4 (Irc4p)
- IRC9 (Irc9p)
- JNM1 (Jnm1p)
- KRE29 (Smc5-Smc6 complex subunit KRE29)
- LIF1 (Lif1p)
- LRS4 (Lrs4p)
- MAD2 (spindle checkpoint protein MAD2)
- MCK1 (serine/threonine/tyrosine protein kinase MCK1)
- MCM10 (Mcm10p)
- MCM2 (MCM DNA helicase complex subunit MCM2)
- MCM3 (MCM DNA helicase complex subunit MCM3)
- MCM4 (MCM DNA helicase complex subunit MCM4)
- MCM5 (MCM DNA helicase complex subunit MCM5)
- MCM6 (MCM DNA helicase complex subunit MCM6)
- MCM7 (DNA replication licensing factor MCM7)
- MEC3 (Mec3p)
- MEI5 (Mei5p)
- MMS21 (SUMO ligase MMS21)
- MPH1 (3'-5' DNA helicase)
- NEJ1 (Nej1p)
- NSE1 (Smc5-Smc6 complex subunit NSE1)
- NSE3 (Smc5-Smc6 complex subunit NSE3)
- NSE4 (Smc5-Smc6 complex subunit NSE4)
- NSE5 (Smc5-Smc6 complex subunit NSE5)
- NUM1 (Num1p)
- NUP188 (Nup188p)
- PDR10 (ATP-binding cassette multidrug transporter PDR10)
- PHO85 (cyclin-dependent serine/threonine-protein kinase PHO85)
- PIF1 (DNA helicase PIF1)
- POL3 (DNA-directed DNA polymerase delta POL3)
- POL32 (DNA polymerase delta subunit POL32)
- PPH3 (phosphoprotein phosphatase PP4 catalytic subunit PPH3)
- PSF1 (DNA replication protein PSF1)
- PSF2 (DNA replication protein PSF2)
- PSF3 (DNA replication protein PSF3)
- PSO2 (DNA cross-link repair protein PSO2)
- PSY3 (Psy3p)
- RAD1 (ssDNA endodeoxyribonuclease RAD1)
- RAD10 (DNA repair protein RAD10)
- RAD27 (multifunctional nuclease RAD27)
- RAD52 (recombinase RAD52)
- RAD54 (DNA-dependent ATPase RAD54)
- RAD6 (E2 ubiquitin-conjugating protein RAD6)
- RDH54 (DNA-dependent ATPase RDH54)
- REV3 (DNA-directed DNA polymerase)
- RFA1 (replication factor A subunit protein RFA1)
- RFA2 (Rfa2p)
- RFA3 (Rfa3p)
- RIF1 (DNA-binding protein RIF1)
- RMI1 (Rmi1p)
- RPD3 (histone deacetylase RPD3)
- RSC2 (Rsc2p)
- RSC30 (Rsc30p)
- RSC8 (Rsc8p)
- RTT105 (Rtt105p)
- RTT109 (H3 histone acetyltransferase RTT109)
- SAE2 (ssDNA endodeoxyribonuclease SAE2)
- SAE3 (Sae3p)
- SAP30 (Sap30p)
- SAW1 (DNA-binding protein SAW1)
- SDC1 (Sdc1p)
- SEM1 (proteasome regulatory particle lid subunit SEM1)
- SEN1 (DNA/RNA helicase SEN1)
- SGS1 (ATP-dependent DNA helicase SGS1)
- SHU1 (Shu1p)
- SHU2 (Shu2p)
- SIN3 (transcriptional regulator SIN3)
- SIR2 (NAD-dependent histone deacetylase SIR2)
- SIR3 (chromatin-silencing protein SIR3)
- SIR4 (chromatin-silencing protein SIR4)
- SLD2 (Sld2p)
- SLD3 (Sld3p)
- SLD5 (DNA replication protein SLD5)
- SLG1 (Slg1p)
- SLT2 (mitogen-activated serine/threonine-protein kinase SLT2)
- SLX1 (endonuclease)
- SLX4 (Slx4p)
- SMC3 (cohesin subunit SMC3)
- SMC5 (DNA repair ATPase SMC5)
- SNF12 (Snf12p)
- SNF5 (Snf5p)
- SNF6 (Snf6p)
- SNF8 (ESCRT-II subunit protein SNF8)
- SOK2 (Sok2p)
- SPO11 (DNA topoisomerase (ATP-hydrolyzing))
- SRS2 (DNA helicase SRS2)
- SUB1 (chromatin-binding transcription coactivator SUB1)
- TAH11 (Tah11p)
- TOP3 (DNA topoisomerase 3)
- TPK1 (cAMP-dependent protein kinase catalytic subunit TPK1)
- ULS1 (translocase ULS1)
- UME1 (Ume1p)
- VAM7 (Vam7p)
- VPS1 (dynamin-like GTPase VPS1)
- VPS20 (ESCRT-III subunit protein VPS20)
- VPS25 (ESCRT-II subunit protein VPS25)
- VPS28 (ESCRT-I subunit protein VPS28)
- VPS3 (CORVET complex subunit VPS3)
- VPS4 (AAA family ATPase VPS4)
- VPS41 (Vps41p)
- VPS75 (Vps75p)
- WSS1 (metalloendopeptidase WSS1)
- YKU70 (ATP-dependent DNA helicase YKU70)
- YKU80 (ATP-dependent DNA helicase YKU80)
- YMR114C (putative peptide hydrolase)
- ZIP1 (Zip1p)
